Organism: Arabidopsis thaliana
Source: Gene Ontology annotations
Aspect: molecular function
Evidence codes: IDA direct assay; IEA electronic annotation; ISS sequence or structural similarity

Genes annotated directly (2):
- AT5G59830 (DNA-binding protein): enables, IDA PMID:33373263
- TOPII: enables, ISS PMID:14558665

Genes annotated directly: enables, IEA (4):
AT2G32000, AT4G31210, GYRA, TOP3A

Further genes annotated to more specific terms (12):
TOP1BETA TOP1ALPHA AT1G60460 RHL2 GYRB2 AT2G13720 SPO11-2 TOP6B GYRB1 AT4G26701 ATSPO11-1 AT5G53960

GO term: DNA topoisomerase activity
Catalysis of the transient cleavage and passage of individual DNA strands or double helices through one another, resulting a topological transformation in double-stranded DNA.
Identifier: GO:0003916
Parent terms: is a nucleic acid conformation isomerase activity; is a catalytic activity, acting on DNA
Child terms with annotated genes: DNA topoisomerase type I (single strand cut, ATP-independent) activity (6); DNA topoisomerase type II (double strand cut, ATP-hydrolyzing) activity (11)
